Autosomal Recessive Osteopetrosis
Homo sapiens, Harmonizome dataset DisGeNET Gene-Disease Associations

Link: https://www.disgenet.org/browser/0/1/0/C4272578
Set type: disease
Association: gene-disease associations curated from genetic association studies
Measurement: genetic association by data aggregation from genome-wide association and other genetic association studies

Genes (23):
- TNFSF11 (TNF superfamily member 11)
- IFNG (interferon gamma)
- CLCN7 (Cl-/H+ antiporter 7)
- HCAR1 (hydroxycarboxylic acid receptor 1)
- TNFRSF11A (TNF receptor superfamily member 11a)
- TCIRG1 (T cell immune regulator 1, ATPase H+ transporting V0 subunit a3)
- TNF (tumor necrosis factor)
- SLC4A1 (solute carrier family 4 member 1 (Diego blood group))
- CA2 (carbonic anhydrase 2)
- MAGEE1 (MAGE family member E1)
- ADCY10 (adenylate cyclase 10)
- ANXA7 (annexin A7)
- ADO (2-aminoethanethiol dioxygenase)
- MAGEC3 (MAGE family member C3)
- SLC4A4 (solute carrier family 4 member 4)
- CSK (C-terminal Src kinase)
- OSTM1 (osteoclastogenesis associated transmembrane protein 1)
- SNX10 (sorting nexin 10)
- PLEKHM1 (pleckstrin homology and RUN domain containing M1)
- TRAF6 (TNF receptor associated factor 6)
- HCAR2 (hydroxycarboxylic acid receptor 2)
- LRP5 (LDL receptor related protein 5)
- ATP6V1B1 (ATPase H+ transporting V1 subunit B1)
